Compound: INDANIDINE
Species: Homo sapiens
Database: Probes & Drugs

Targets (6):
- ADRA2C (adrenoceptor alpha 2C): biochemical pActivity 6.0
- ADRA1A (adrenoceptor alpha 1A): biochemical pActivity 4.19
- ADRA1D (adrenoceptor alpha 1D): agonist; biochemical pActivity 5.5
- ADRA2A (adrenoceptor alpha 2A): biochemical pActivity 6.0
- ADRA2B (adrenoceptor alpha 2B): biochemical pActivity 6.0
- ADRA1B (adrenoceptor alpha 1B): biochemical pActivity 4.19
